regulation of actin polymerization or depolymerization (GO:0008064)
Rattus norvegicus, miEAA, GO Annotations indirect mature

microRNAs (2):
- rno-miR-133a-5p
- rno-miR-141-3p
